Organism: Pseudomonas aeruginosa PAO1
Source: Gene Ontology annotations
Aspect: molecular function
Evidence codes: IEA electronic annotation

Genes annotated directly: enables, IEA (9):
dinB, dnaX, holC, PA0669, dnaQ, holB, polB, dnaE, polA

Further genes annotated to more specific terms (4):
- dnaN
- holA
- PA0715 (hypothetical protein)
- PA2138 (multifunctional non-homologous end joining protein LigD)

GO term: DNA polymerase activity
Catalysis of the reaction: a 2'-deoxyribonucleoside 5'-triphosphate + DNA(n) = diphosphate + DNA(n+1).
Identifier: GO:0034061
Parent terms: is a nucleotidyltransferase activity; is a catalytic activity, acting on DNA
Child terms with annotated genes: DNA-directed DNA polymerase activity (13); RNA-directed DNA polymerase activity (1)
